Gene list: GOCC_SPLICEOSOMAL_COMPLEX
Species: Homo sapiens
Database: MSigDB 2026.2.Hs, GO cellular component
Description: spliceosomal complex
Exact source: GO:0005681

Members (211):
RBMY1E, API5, LSM6, HNRNPA2B1, MFAP1, ESS2, SNRPN, CLNS1A, DHX35, WDR83, RNF113A, RBM41, C9orf78, SF3A2, SYNCRIP, TXNL4A, BUD13, HNRNPM, SNRPD1, DQX1, FAM32A, KIN, FRG1, PRPF18, PDCD7,
PRPF8, SRSF1, WBP4, YJU2, PPIH, DDX23, SF3B5, EIF4A3, HNRNPR, RBMY1B, DDX5, U2AF1, PPIL4, PSME3IP1, RBM42, CDC5L, YJU2B, LSM2, PPIE, CENATAC, BCLAF3, PRPF3, SRRM2, SNRNP35, DHX38,
HNRNPA1L2, ZMAT5, IK, CIRSR, RBMXL1, SF3A3, ISY1, SF3B6, HNRNPH3, U2AF1L4, XAB2, CDC40, RBMX, CWC25, CWC22, RBMY1D, ZRSR2, PPIL1, RBMX2, DHX15, SLU7, SART1, SNRNP200, SNRPD2, WAC,
LUC7L3, ZMAT2, DHX32, CRNKL1, ALYREF, LUC7L, PRKRIP1, GCFC2, NKAP, TRA2A, PRPF19, SCNM1, PRPF40B, LSM5, PNN, SNW1, SF3B2, DNAJC17, HNRNPDL, DHX8, PRPF38A, SNRPB, RHEB, ARMC7, RBMY1F,
RBM22, SF3B3, LSM3, HNRNPC, RBM48, RBM5, PTBP2, HNRNPA1L3, MTREX, CRIPT, LSM7, MAGOHB, DDX39B, CIRBP, ADAR, CWC15, SNRNP25, USP39, LSM8, PRPF4, RNF113B, SRSF2, PHF5A, SNRPG, RBM3,
HNRNPH1, RALY, SNRNP70, CASC3, PLRG1, NUCLEOLIN, RBM8A, PPWD1, SNRPF, PRP4K, RBMY1A1, PPIL3, ZCRB1, HNRNPU, CWF19L1, PRPF38B, RBM44, TFIP11, DDX42, LSM4, SNRPB2, PRPF31, SNRPE, IVNS1ABP, CD2BP2,
SART3, BCAS2, PRPF39, UPF1, AQR, PPIL2, SF3B1, RNPC3, SNRPA, SMU1, DHX16, SRRM1, CACTIN, RBMXL3, HNRNPA3, CWC27, EFTUD2, U2AF2, CTNNBL1, SNRPA1, DDX46, HNRNPK, SNRPC, KHDC4, TXNL4B,
PRPF40A, ZCCHC8, ZRSR2P1, GPATCH1, ZNF830, DHX40, GPKOW, WDR70, SNRNP40, SNRPD3, RBMY1J, HNRNPA1, YBX1, SNU13, PABPC1, SNRNP27, DDX41, SNRNP48, CWF19L2, SF3A1, SF1, GEMIN2, RBMXL2, HNRNPF, SNIP1,
LUC7L2, SF3B4, HTATSF1, MAGOH, TRA2B, SNRPGP15, CCDC12, SDE2, PRPF6, BUD31, SYF2
